maltose binding
Escherichia coli K-12, Gene Ontology annotations

Binding to maltose.

Identifier: GO:1901982
Parent terms: is a disaccharide binding
Aspect: molecular function
Evidence codes: IBA biological aspect of ancestor; IDA direct assay

Genes annotated directly (1):
- malE (maltose ABC transporter periplasmic binding protein): enables, IDA PMID:2002054; IDA PMID:4215651; IBA
